Gene set: BL7029 (ZAP70)
Species: Homo sapiens
Database: Harmonizome dataset NURSA Protein Complexes
Set type: protein complex
Association: protein-protein complex associations by identification of protein in complex recovered using IP-MS
Measurement: protein complex by immuno-precipitation followed by mass spectrometry

Genes (72):
ALDOA PTGES3 CLTC CFL1 SSBP4 PKM CTSW TRIM21 VIM TXNRD1 LDB1 UBC HSPA2 DDX39A TUBB6 RIF1 TMPO ENO1 RUVBL1 TUBA1A TUBA3E DSG1 LMNA SSBP3 HSPA5
GCN1 EEF2 HSPA8 RAB37 HSPA1A HNRNPU NUMA1 HSP90AB1 RNH1 ACTG2 PPIA TBC1D7 GAPDH EEF1A1 RPS2 NME9 JUP HNRNPA1 SFPQ UBQLN1 MAD1L1 DCD HSPB1 ACTG1 MATR3
HSPA6 PEBP1 NUCLEOLIN TUBB HNRNPK PCBP1 HNRNPA2B1 FHL3 TUBA4A KIF2A TOP2A HUWE1 PTPRD TUBA1C CRBN TUBB2A TP53 TFG TUBB4B PCBP2 TKT EIF5A
